# Alopecia

Organism: Homo sapiens
Source: Enrichr library PhenGenI Association 2021
Set type: genes mapped to variants associated with a trait
Resource: https://www.ncbi.nlm.nih.gov/gap/phegeni

Genes (118):
- AKAP1 (A-kinase anchoring protein 1)
- ALOX5AP (arachidonate 5-lipoxygenase activating protein)
- ALX4 (ALX homeobox 4)
- AR (androgen receptor)
- ATF1 (activating transcription factor 1)
- ATP5MC1P6 (ATP synthase membrane subunit c locus 1 pseudogene 6)
- AUTS2 (activator of transcription and developmental regulator AUTS2)
- BCL9 (BCL9 transcription coactivator)
- C1D (C1D nuclear receptor corepressor)
- CACNB4 (calcium voltage-gated channel auxiliary subunit beta 4)
- CAMKMT (calmodulin-lysine N-methyltransferase)
- CD82 (CD82 molecule)
- CDCA7 (cell division cycle associated 7)
- CDH13 (cadherin 13)
- CDH7 (cadherin 7)
- CIROZ (ciliated left-right organizer protein containing ZP-N domains)
- CTH (cystathionine gamma-lyase)
- DIP2B (DIP2 acetate--CoA ligase B (putative))
- DKK2 (dickkopf Wnt signaling pathway inhibitor 2)
- DNAH5 (dynein axonemal heavy chain 5)
- EBF1 (EBF transcription factor 1)
- EDA2R (ectodysplasin A2 receptor)
- EDAR (ectodysplasin A receptor)
- EMC2 (ER membrane protein complex subunit 2)
- EPS15P1 (epidermal growth factor receptor pathway substrate 15 pseudogene 1)
- ETAA1 (ETAA1 activator of ATR kinase)
- FAM110A (family with sequence similarity 110 member A)
- FAM53B (family with sequence similarity 53 member B)
- FAM9A (family with sequence similarity 9 member A)
- FAM9B (family with sequence similarity 9 member B)
- FGF5 (fibroblast growth factor 5)
- FZD10-AS1 (FZD10 antisense RNA 1)
- GEMIN8P1 (gem nuclear organelle associated protein 8 pseudogene 1)
- GORAB (golgin, RAB6 interacting)
- GOT2P1 (GOT2 pseudogene 1)
- GRID1 (glutamate ionotropic receptor delta type subunit 1)
- HAUS4P1 (HAUS augmin like complex subunit 4 pseudogene 1)
- HDAC9 (histone deacetylase 9)
- HULC (hepatocellular carcinoma up-regulated long non-coding RNA)
- IRF4 (interferon regulatory factor 4)
- ITPR2 (inositol 1,4,5-trisphosphate receptor type 2)
- KANSL1 (KAT8 regulatory NSL complex subunit 1)
- KATNAL1 (katanin catalytic subunit A1 like 1)
- KLF8 (KLF transcription factor 8)
- KRT18P63 (keratin 18 pseudogene 63)
- KRT8P17 (keratin 8 pseudogene 17)
- KRT8P37 (keratin 8 pseudogene 37)
- LHX2 (LIM homeobox 2)
- LINC00111 (long independently transcribed non-coding RNA 111)
- LINC00261 (long independently transcribed non-coding RNA 261)
- LINC00305 (long independently transcribed non-coding RNA 305)
- LINC00384 (long independently transcribed non-coding RNA 384)
- LINC00708 (long independently transcribed non-coding RNA 708)
- LINC01107 (long independently transcribed non-coding RNA 1107)
- LINC01432 (long independently transcribed non-coding RNA 1432)
- LOC102724584
- LRMDA (leucine rich melanocyte differentiation associated)
- MAPT-AS1 (MAPT antisense RNA 1)
- MBNL1 (muscleblind like splicing regulator 1)
- ME3 (malic enzyme 3)
- MIR193B (microRNA 193b)
- MIR4425 (microRNA 4425)
- MIR4642 (microRNA 4642)
- MIR548AP (microRNA 548ap)
- MPHOSPH6 (M-phase phosphoprotein 6)
- MRPL42P4 (mitochondrial ribosomal protein L42 pseudogene 4)
- MRPS22 (mitochondrial ribosomal protein S22)
- MSI2 (musashi RNA binding protein 2)
- MYCLP2 (MYCL pseudogene 2)
- OFCC1 (orofacial cleft 1 candidate 1 (pseudogene))
- PAGE2 (PAGE family member 2)
- PAICSP4 (phosphoribosylaminoimidazole carboxylase, phosphoribosylaminoimidazole succinocarboxamide synthetase pseudogene 4)
- PCDH15 (protocadherin related 15)
- PIGFP2 (phosphatidylinositol glycan anchor biosynthesis class F pseudogene 2)
- PISRT1 (PISRT1 lncRNA)
- PRPF18 (pre-mRNA processing factor 18)
- PRR23E (PRR23 family member E)
- PSMC1P12 (proteasome 26S subunit, ATPase 1 pseudogene 12)
- RNA5SP112 (RNA, 5S ribosomal pseudogene 112)
- RNA5SP231 (RNA, 5S ribosomal pseudogene 231)
- RNA5SP400 (RNA, 5S ribosomal pseudogene 400)
- RNA5SP56 (RNA, 5S ribosomal pseudogene 56)
- RPL10AP9 (ribosomal protein L10a pseudogene 9)
- RPL21P46 (ribosomal protein L21 pseudogene 46)
- RPL29P8 (ribosomal protein L29 pseudogene 8)
- RPL41P1 (ribosomal protein L41 pseudogene 1)
- RPL5P7 (ribosomal protein L5 pseudogene 7)
- RPLP1 (ribosomal protein lateral stalk subunit P1)
- RPS4XP9 (ribosomal protein S4X pseudogene 9)
- RPSAP20 (ribosomal protein SA pseudogene 20)
- RRAGB (Ras related GTP binding B)
- RSL24D1P7 (ribosomal L24 domain containing 1 pseudogene 7)
- RSPO3 (R-spondin 3)
- RUNX1 (RUNX family transcription factor 1)
- SERPINB12 (serpin family B member 12)
- SLC14A2 (solute carrier family 14 member 2)
- SLC52A3 (solute carrier family 52 member 3)
- SMARCA2 (SWI/SNF related BAF chromatin remodeling complex subunit ATPase 2)
- SNORD138 (small nucleolar RNA, C/D box 138)
- SPPL2C (signal peptide peptidase like 2C)
- SSPN (sarcospan)
- STAM2 (signal transducing adaptor molecule 2)
- SUCNR1 (succinate receptor 1)
- SUPT3H (SPT3 homolog, SAGA and STAGA complex component)
- SYF2 (SYF2 pre-mRNA splicing factor)
- THADA (THADA armadillo repeat containing)
- TMEM132C (transmembrane protein 132C)
- TMEM74 (transmembrane protein 74)
- TMPRSS2 (transmembrane serine protease 2)
- TPRA1 (transmembrane protein adipocyte associated 1)
- TRI-AAT11-1 (tRNA-Ile (anticodon AAT) 11-1)
- TRIO (trio Rho guanine nucleotide exchange factor)
- TRT-CGT2-1 (tRNA-Thr (anticodon CGT) 2-1)
- TWIST2 (twist family bHLH transcription factor 2)
- VCF2 (VCP nuclear cofactor family member 2)
- VLDLR-AS1 (VLDLR antisense RNA 1)
- WNT10A (Wnt family member 10A)
- ZNF462 (zinc finger protein 462)
